# nonsyndromic congenital nail disorder 3

Organism: Rattus norvegicus
Source: Alliance of Genome Resources disease annotations
Evidence codes: IEA electronic annotation

A nonsyndromic congenital nail disorder that is characterized by white discoloration of the nails.

Associated genes (1):
- Plcd1 (phospholipase C, delta 1): implicated via orthology, IEA based on PLCD1 (Hsa)

Identifier: DOID:0080081
Synonyms: LEUKONYCHIA TOTALIS AND/OR PARTIALIS; NDNC3; PLCD1-RELATED CONDITION
Parent terms: is a autosomal dominant disease; is a autosomal recessive disease; is a nonsyndromic congenital nail disorder; is a Leukonychia Totalis
